# BLADDER CANCER (SMOKING INTERACTION)

Organism: Homo sapiens
Source: Enrichr library GWAS Catalog 2025
Set type: genes mapped to variants associated with a trait
Resource: https://www.ebi.ac.uk/gwas

Genes (9):
- PRKAR2B (protein kinase cAMP-dependent type II regulatory subunit beta)
- EZR (ezrin)
- TAGAP (T cell activation RhoGTPase activating protein)
- FOXF2 (forkhead box F2)
- INSIG1 (insulin induced gene 1)
- PAXIP1 (PAX interacting protein 1)
- RSPH3 (radial spoke head 3)
- HTR5A (5-hydroxytryptamine receptor 5A)
- FMN1 (formin 1)
